Organism: Homo sapiens
Source: Gene Ontology annotations
Aspect: biological process
Evidence codes: IDA direct assay; IEA electronic annotation; IMP mutant phenotype

Genes annotated directly (9):
- IRF5 (interferon regulatory factor 5): involved in, IDA (occurs in macrophage; part of cellular response to peptidoglycan; occurs in macrophage; part of cellular response to muramyl dipeptide) PMID:22412986
- NOD2: acts upstream of or within, IDA PMID:12527755 | involved in, IDA PMID:12626759; IDA PMID:15044951; IDA PMID:17355968; IDA PMID:23806334; 1 more
- IRGM (immunity related GTPase M): involved in, IMP PMID:25891078
- XIAP (X-linked inhibitor of apoptosis): involved in, IDA PMID:19667203; IDA PMID:22607974; IDA (part of defense response to bacterium) PMID:29452636
- OTULIN (OTU deubiquitinase with linear linkage specificity): involved in, IMP PMID:23806334
- RIPK2 (receptor interacting serine/threonine kinase 2): involved in, IDA (part of defense response to bacterium) PMID:16824733; IDA PMID:17355968; IDA PMID:17562858; IDA PMID:23806334; 6 more
- LACC1 (laccase domain multifunctional purine nucleosidase 1): involved in, IDA PMID:31875558
- INAVA (innate immunity activator): involved in, IMP PMID:28436939
- RELA (RELA proto-oncogene, NF-kB subunit): acts upstream of or within, IDA PMID:12527755

GO term: nucleotide-binding oligomerization domain containing 2 signaling pathway
The series of molecular signals initiated by the binding of a ligand (such as a bacterial peptidoglycan) to a cytoplasmic nucleotide-binding oligomerization domain containing 2 (NOD2) protein receptor, and ending with regulation of a downstream cellular process.
Identifier: GO:0070431
Synonyms: NOD2 signaling pathway; nucleotide-binding oligomerization domain containing 2 signalling pathway
Parent terms: is a nucleotide-binding domain, leucine rich repeat containing receptor signaling pathway
